DMTF1
Homo sapiens, miEAA, miRTarBase mature

microRNAs (22):
- hsa-miR-103a-3p
- hsa-miR-103b
- hsa-miR-147a
- hsa-miR-155-5p
- hsa-miR-15a-5p
- hsa-miR-15b-5p
- hsa-miR-16-5p
- hsa-miR-195-5p
- hsa-miR-21-5p
- hsa-miR-218-5p
- hsa-miR-3911
- hsa-miR-424-5p
- hsa-miR-4474-3p
- hsa-miR-4524a-5p
- hsa-miR-4524b-5p
- hsa-miR-4720-3p
- hsa-miR-497-5p
- hsa-miR-503-5p
- hsa-miR-644a
- hsa-miR-646
- hsa-miR-6838-5p
- hsa-miR-6867-5p
